Organism: Mus musculus
Source: Enrichr library Allen Brain Atlas
Set type: genes expressed above or below the brain average in a brain structure
Resource: http://www.brain-map.org/

Up-regulated or higher (301):
Aasdhppt, Abcb10, Acly, Acp6, Adam2, Adamts10, ADH1C, Akr1b1, Akr7a5, Ampd3, Ankrd24, Ankrd55, Antkmt, Ap3b1, Ap3m1, Apeh, Apoc2, Arhgap12, Arhgdig, Ascc1, Ascl1, Asl, Asnsd1, Aspscr1, Atg16l2,
Atg2b, Atg5, Atg9b, Atp5f1c, Bbs4, Bicd2, Bnipl, C11ORF84, C11ORF94, C19ORF44, C5ORF42, Cacng1, Carmil3, Cartpt, Castor2, Ccl28, Cct3, Cd83, Cd99l2, Cdh22, Cdhr2, Cdhr4, Cdr2l, Cert1, Chat,
Chdh, Chpf2, Cklf, Clasp1, Clcn5, Col4a2, Colgalt1, Copg2, Cops6, Corin, Cox4i1, Cpa5, Crat, Cryba2, Cthrc1, Cubn, Cul4b, Cyp51, Ddc, Ddx55, Dgkq, Dap3, Dll1, Dmp1, Dync2h1,
Ebf1, Ece2, Ecel1, Edil3, Elovl6, En1, Epas1, Ephb4, Erp44, Fam120b, FAM127C, Fam149a, Fam193a, Fam3c, Fam8a1, Fau, Fermt2, fh, Fign, Frmd4a, Fxr1, Galc, Gatad1, Gch1, Gem,
Gfra1, Ghsr, Glb1, Gmps, Gns, Gpx5, Grem2, Gspt2, Hadhb, Hcrtr1, Hdac3, Hdac6, Hectd2, Hexd, Hspb8, Hspe1, Htr1a, Hycc2, Icmt, Idua, Il6st, Insig1, Iqcj, Irx2, Itfg1,
Jkamp, Kcnj14, Kcnk9, KIAA1024L, Kif3a, Klf11, Krtdap, Lamp3, Lgals1, Lgmn, Lhx4, Limk2, Lims2, Lonp2, Lpin1, Lrrc24, Lrrc43, Lsr, M6pr, Map2k3, Map4k2, Mapt, Mark4, Mcrip1, Med21,
Mgat4c, Mon1b, Mrpl35, Mrpl54, Ms4a8a, Myom3, Nap1l3, NAT6, Ncaph2, Nenf, Nop58, Nova1, Nrbp1, Nsmaf, Nsun3, Oat, Oprl1, Osbpl9, Padi4, Pak1ip1, Pak3, Pakap, Patl2, Pcbp4, Pcdh11x,
Pcdhac1, Pdcd6ip, Pdcl3, Pelo, Pfkfb1, Pgrmc2, Phb1, Pip4p1, Pmepa1, Pmvk, Pnoc, Pnpla6, Podxl2, Popdc1, Postn, Ppargc1b, Ppl, Ppm1a, Ppp1r16a, Ppp1r3d, Ppp1r3f, Pprc1, Ppt2, Pptc7, Prkn,
Prune2, Psma6, Psmb1, Psmd1, Psme1, Ptbp2, Tns1, Rab9, Rassf1, Rassf8, Rbm4, Rcan3, Recql5, Rest, Ret, Rfx7, Rhbdd2, Rhbg, Rimklb, Ring1, Rit2, Rnh1, Ropn1l, Rps17, Rragb,
Cd36, Scgb3a2, Scrib, Sdf2, Sfn, Sh2d3c, Sh2d7, Sirt4, Slc10a4, Slc13a2, Slc17a8, Slc18a2, Slc18a3, Slc35e3, Slc35f3, Slc5a7, Slc6a4, SLCO6A1, Snapc1, Sncg, Snrpd2, Snx5, Snx6, Socs3, Sox15,
Spin4, Ss18, Stx16, Stx3, Susd2, TAZ, Tbc1d9b, Th, Tle2, Tm4sf1, Tm4sf20, Tmem126a, Tmem192, Tmem33, Tmem39a, Tmem67, Tmx1, Tmx3, Tph2, Trappc4, Trappc5, Trmt112, Trp53, Tshz2, Tspan12,
Tspan6, Ttc39a, Ttc39b, TUBA3E, Tubgcp3, Txn1, Txndc11, Ubap2, Ucn, Ugdh, Uqcrc1, Urm1, Use1, Vapb, Vat1, Vps18, Vwa5b2, Wwp2, Xcl1, Xcr1, Xrcc3, Yars2, Zbtb2, Zbtb7b, Zcchc17,
ZNF665

Down-regulated or lower (300):
A3galt2, Acbd7, Acer1, Ccr10, Acot1, Acot9, Acss3, Adamts13, Adra2a, Alas2, Alkbh1, Alpi, Amdhd2, Ankar, Apol6, Arhgef26, Arid3a, Arpp19, Asb9, Atp6v0d2, Atp7a, Atxn1, B4galt2, B9d1, Brpf3,
Brs3, C11ORF86, C11ORF91, C14ORF79, C1ORF106, C1ORF194, C1ORF53, C1ORF68, C1ORF74, C1qa, C1qtnf2, C20ORF24, C3ORF30, C5ORF47, C6ORF201, C7ORF62, C8ORF74, C9ORF152, Cabp2, Calml4, Ccdc122, Ccdc182, Cchcr1, Ccnb1, Cd5,
Cd7, Cdc20, Cdk6, Cdkl3, Celf5, Cetn1, Cib3, Cldn22, Cldn8, Clec4n, Clip1, Cmtm7, Col4a4, Commd1, Coro1a, Cpxm2, Creb3l4, Crygc, Cuzd1, Cxcr3, Cxcr6, CXORF57, Cybrd1, Cyp1b1, CYP4A22,
DAZ2, Dcbld1, Dpep1, Dpp7, Duoxa2, DUSP13, Dydc1, Dzip1l, Eif2ak1, Emcn, Erich1, Ermap, Errfi1, Esco2, Etv1, Fabp4, Faf1, Faim, Fam151b, Fam161b, Fam162b, Fap, Fbp1, Fbxo17, Fcamr,
Fcmr, Fgf17, Fitm1, Foxr1, Fscn3, Ftsj1, Gapdhs, Gbp4, Gcnt1, Ggh, Ggt6, Gk, Gli2, Glrx2, Gpr15, Gpr22, Grpel2, H2az2, Hal, Heyl, Hfe, Hoxb9, Hpse, Htr7, Hycc1,
Ifnk, Il17b, Il17ra, Il17rd, Il20, Il24, Irak4, Itga5, Itgam, Itk, Itpripl1, Izumo1, Izumo3, Kctd21, Kif17, Kif3b, Klf10, Kntc1, Krt76, Lamc3, Larp4b, Larp7, Lcn12, Lcn8, Lefty1,
Lipn, Llph, LOC100129520, LOC100505767, Lox, Lpin3, Lrrc61, Lrrc66, Lyrm2, Mageb18, Gck, Mark2, Megf6, Mfap4, Mindy2, Mmp19, MMP23B, Mmp20, Mmrn1, Mocs3, Mpzl2, Mrpl33, Mtbp, Mylk4, Nmi,
Nans, Napepld, Nasp, Nkain3, Nkapl, Nmt2, Nppc, Oc90, Oplah, Or13g1, Or13j1, OR1S1, Or4d5, Or4k1, Or51a7, Or52j3, Or56a4, Or6s1, OR7C2, Orc1, Orc5, Ostn, Pard3b, Pbx1, Pde1c,
Pi15, Pigh, Plag1, Plpp4, Podn, Pola1, Polr1f, Polr2d, Pou4f2, Prkd3, Prmt6, Prrx1, Prx, Ptgis, Pwwp2b, Qrfp, Rapgef3, Rbm28, Rbmx2, Rbp3, Reep3, Reep6, Ripor3, Rnf133, Rpp40,
Rpusd4, S100a5, Sash1, Sdr42e1, Sec14l3, Serpina10, Sh2d4a, Slc16a7, Slc22a15, Slc25a30, Slc25a45, Slc44a1, Slc4a11, SLFN12L, Smpx, Xdh, Sp6, Sp7, Spata19, Stard6, Stard8, Strc, Sult1b1, Sult2b1, Sycp1,
Sycp2, Syngr4, Taar2, Tab2, Taf5l, Tas1r2, Tas2r139, TAS2R41, TAS2R60, Tbr1, Tbx15, Tdrd3, Tert, Tesk2, Tex13b, Tgm1, Themis, Tiam2, Tlcd3a, Tlr6, Tmem150b, Tmprss11f, Tnfsf15, Tnfsf4, Trdn,
Trim38, Trpm8, Tssk4, Ttc9b, Tubal3, Tuft1, Ube2w, Ugt1a1, UGT1A4, Umod, Usp1, Vegfc, Vnn1, Vrk2, Vwde, Wdr17, Wdr19, Wdr41, Wdr62, Xrcc2, Yipf4, Zcchc3, Zfp518a, ZNF14, ZNF567

Set: oculomotor nucleus, Edinger-Westphal subnucleus
